Organism: Homo sapiens
Source: ChEA3 tissue library, colon
Content: genes co-expressed with the factor in samples of this tissue

Co-expressed genes (300):
TUBB4A, BRSK1, LMX1B, KCNQ2, HCN4, ISYNA1, LINGO1, MGAT5B, FAM171A2, APLP1, LHX5, TMEM59L, SBK1, MSI1, LLGL1, C1QL4, SYT3, FBXL16, B4GALNT1, NALF2, PTPRS, PRR36, NLGN2, MAPT, NKX6-1,
DIRAS1, KCNH3, MACROH2A2, HOXC9, GAREM2, CASKIN1, RTN4RL2, B4GALNT4, TMSB15A, NKX2-8, FSD1, ANKRD13B, C2CD4C, DISP3, SHOX2, CELSR2, MEIS3, GTSF1, PRRT4, PTH2, MAST1, ANKRD19P, CILP2, ARHGEF19, WNT7B,
TMEM132A, IRX4, LHX2, CSAG3, SLC22A31, SULT4A1, RAB6B, ATP1A3, OTX1, TNNT1, PCBP4, GABRD, CDH22, SLC4A3, KIF5A, ICAM5, SHISA8, MAGEB2, GRIN2D, BRSK2, RAC3, USP11, ADGRB2, TNNI3, GSTM3P1,
GABRQ, CADM4, SOX12, GNG3, CPNE7, DBNDD1, LARGE2, KLHL17, ADGRL1, KHDC1L, MPP2, MAPK8IP2, DPF1, SPINDOC, UBE2O, RP11-546B8.6, M1AP, RASGEF1A, BSN, VARS1, NYAP1, DNAAF3, CSAG2, CHD5, LMTK3,
KHSRPP1, GPAT2, KLC2, NAT14, DNMT3B, RCOR2, GAL3ST3, ARL14EPL, CACNA2D2, PUF60, RECQL4, GBX1, FASN, ROBO3, CST6, BCORL1, HGS, XAB2, SRRM3, BOP1, ELFN2, GPC2, NPW, DHX30, CDT1,
GDI1, TAF9P3, RP1-85D24.1, MYT1, DPYSL5, ASIC1, CRLF1, POMGNT2, CGB7, SEPTIN3, TMEM151A, TUBB, SMO, ASPNAT, DMKN, DPYSL4, MAGEA2, STMN3, KIF5C, HBE1, GPR173, DBN1, IRX1, NHLH1, ONECUT1,
ARVCF, NKAIN1, IGF2BP3, NLGN3, RTBDN, AMH, CACNA1B, MAPK12, EHMT2, TLX3, EXTL3, ADGRB1, TTYH1, CBX1, KREMEN2, ARK2C, TMEM221, TONSL, HS3ST1, SLC10A4, FOXC1, NXPH4, FGFRL1, PITX3, SPDYC,
LRRC4B, TRIM28, RHBDL3, NKX1-2, KCNK13, TP73, DKK1, MAGEE1, TUBG1, PRR23D1, SLC27A6, WNT3A, RHPN1, CBX2, CTB-60B18.23, PRAME, MSLNL, PRR23D2, MEX3A, CSF2RBP1, FAAHP1, ZIC2, FBN3, ARHGAP33, CFAP46,
CTU2, SPSB4, TNPO2, SCRT1, IGLON5, RNPS1, NR2F1, TMEFF1, NELFA, STOX2, MEGF10, FBXO2, CACNG7, MEIOSIN, PAX6, RP11-216N14.5, LAPTM4B, SLC32A1, GPS1, NT5C3B, SOX3, MAGEA3, PHF21B, BTBD17, PRMT1,
PNPLA5, SCRT2, POLRMT, ARHGAP39, UNC13A, PRRC2A, ZNF48, FRMD5, FGFBP3, SMARCB1, EEF1A2, TCF3, KHSRP, PLAC8L1, SH2D5, CDR2L, CTXN1, GTF2H4, HAS3, PLEKHH3, UNCX, ESPL1, PLPPR3, ASIC3, DCX,
RBMXL2, FAM131C, TUBA1A, GDF3, LRFN1, ONECUT3, POLR2A, ZNF503, PAX7, HIGD1AP4, TUBB2B, ABHD10, ACD, CELF3, FBXO41, TRAPPC13P1, CSPG5, GPR50, FNDC5, NACC1, TAGLN3, CFAP77, CUEDC2, PKN3, LBX1,
PAX3, ERCC2, ZIC4, ELAVL1, RP11-114H23.3, ACTR5, ANKRD11, WNT7A, ELAVL3, AC026954.6, GTPBP3, NOC2L, GFY, FAM181A, NTSR1, CCDC137, ADAMTS7, SEMA5B, CYP24A1, CPLX1, CCDC124, APC2, PTOV1, FSCN1, AKAP12

Transcription factor: PAX2 (paired box 2)
